Gene set: PMC10251551-12885 2023 11010 MOESM4 ESM.pdf-7-ENSG00000128272 ATF4
Species: Homo sapiens
Database: Enrichr library Rummagene transcription factors
Study: PMC10251551
Set type: gene sets mined from supplementary tables of open-access papers
Resource: https://rummagene.com/

Genes (41):
DLGAP5, RYR2, ZMAT1, BUB1, BCAT1, MNDA, PCLO, STAT3, BRCA2, SH3TC2, SPC24, RELB, CCDC71L, PYHIN1, VEGFA, MIS18BP1, SARS1, ISG20, CXXC5, SLC43A2, INSIG1, HIPK3, XRCC4, TRIM56, UPP1,
DDIT4L, PCLAF, CEBPB, VEZT, GRAMD1B, PHF21A, TMEM9, ZFP91, STAT1, DUSP5, SBDS, ZNFX1, SWAP70, PRELID1, TCHP, GOLGA3
